Disease: Diarrhea 13
Species: Rattus norvegicus
Database: Rat Genome Database disease ontology annotations
Description: A disease characterized by neonatal onset of recurrent vomiting and chronic watery diarrhea, resulting in severe failure to thrive. Caused by homozygous mutation in the ACSL5 gene on chromosome 10q25.
Identifier: DOID:9005374
Synonyms: DIAR13
Parent terms: is a Infantile Diarrhea
Evidence codes: ISO sequence orthology

Genes annotated directly (1):
- Acsl5 (acyl-CoA synthetase long-chain family member 5): ISO from ClinVar; ISO from OMIM
